# PKD1

Organism: Homo sapiens
Source: miEAA, miRTarBase mature

microRNAs (90):
- hsa-miR-1207-5p
- hsa-miR-1234-3p
- hsa-miR-127-5p
- hsa-miR-128-3p
- hsa-miR-185-5p
- hsa-miR-1909-3p
- hsa-miR-200b-3p
- hsa-miR-200c-3p
- hsa-miR-20a-5p
- hsa-miR-216a-3p
- hsa-miR-2277-3p
- hsa-miR-3192-5p
- hsa-miR-324-5p
- hsa-miR-3620-3p
- hsa-miR-3667-3p
- hsa-miR-3681-3p
- hsa-miR-377-3p
- hsa-miR-3914
- hsa-miR-412-3p
- hsa-miR-4270
- hsa-miR-4278
- hsa-miR-429
- hsa-miR-4292
- hsa-miR-4300
- hsa-miR-4306
- hsa-miR-4441
- hsa-miR-4462
- hsa-miR-4467
- hsa-miR-451a
- hsa-miR-4644
- hsa-miR-4688
- hsa-miR-4691-5p
- hsa-miR-4704-3p
- hsa-miR-4763-3p
- hsa-miR-4787-5p
- hsa-miR-484
- hsa-miR-486-3p
- hsa-miR-504-5p
- hsa-miR-5192
- hsa-miR-548a-5p
- hsa-miR-548ab
- hsa-miR-548ad-5p
- hsa-miR-548ae-5p
- hsa-miR-548ak
- hsa-miR-548am-5p
- hsa-miR-548ap-5p
- hsa-miR-548aq-5p
- hsa-miR-548ar-5p
- hsa-miR-548as-5p
- hsa-miR-548au-5p
- hsa-miR-548ay-5p
- hsa-miR-548b-5p
- hsa-miR-548bb-5p
- hsa-miR-548c-5p
- hsa-miR-548d-5p
- hsa-miR-548h-5p
- hsa-miR-548i
- hsa-miR-548j-5p
- hsa-miR-548o-5p
- hsa-miR-548w
- hsa-miR-548y
- hsa-miR-559
- hsa-miR-5591-5p
- hsa-miR-6085
- hsa-miR-6090
- hsa-miR-6132
- hsa-miR-615-3p
- hsa-miR-6721-5p
- hsa-miR-6722-3p
- hsa-miR-6726-5p
- hsa-miR-6730-3p
- hsa-miR-6743-5p
- hsa-miR-6749-3p
- hsa-miR-6754-5p
- hsa-miR-6770-3p
- hsa-miR-6777-3p
- hsa-miR-6789-5p
- hsa-miR-6791-5p
- hsa-miR-6792-3p
- hsa-miR-6813-5p
- hsa-miR-6820-5p
- hsa-miR-6824-5p
- hsa-miR-6827-5p
- hsa-miR-6836-5p
- hsa-miR-7107-5p
- hsa-miR-8065
- hsa-miR-8084
- hsa-miR-8485
- hsa-miR-888-3p
- hsa-miR-920
